Organism: Homo sapiens
Source: miEAA, NPInter mature

microRNAs (30):
hsa-miR-1226-3p, hsa-miR-125a-3p, hsa-miR-1266-5p, hsa-miR-128-3p, hsa-miR-1286, hsa-miR-1304-5p, hsa-miR-1321, hsa-miR-1324, hsa-miR-146b-3p, hsa-miR-150-3p, hsa-miR-15a-3p, hsa-miR-187-3p, hsa-miR-196b-3p, hsa-miR-1972, hsa-miR-3135a, hsa-miR-3151-5p, hsa-miR-4270, hsa-miR-455-3p, hsa-miR-485-3p, hsa-miR-499a-3p, hsa-miR-510-5p, hsa-miR-552-3p, hsa-miR-558, hsa-miR-573, hsa-miR-592,
hsa-miR-616-3p, hsa-miR-633, hsa-miR-759, hsa-miR-764, hsa-miR-892b

microRNA set: ATP6AP1
